Organism: Homo sapiens
Source: Harmonizome dataset DISEASES Text-mining Gene-Disease Association Evidence Scores
Set type: disease
Association: gene-disease associations from automated text-mining of biomedical literature
Measurement: association by text-mining

Genes (409):
NANOG, KLF4, AFP, SOX2, POU5F1, FUT4, POU5F1B, ALPG, ALPP, ALPL, SALL4, TG, NES, DND1, ENO2, UTF1, KRT7, CDX2, SYP, DPPA3, SOX17, KRT20, GATA4, NANOS2, DMRT1,
CRIPTO, TP53, STRA8, MNX1, PATZ1, LEFTY2, ELOA2, GPC3, TFAP2C, DPYSL5, PRPF39, FGF4, GRIN2B, HES3, SOX1, DPPA4, GFAP, ZNF597, EEF1A1P6, ISL1, PNMA2, THAP11, TCF4, NANOS3, DNMT3L,
HOXA7, BMP4, ELF5, KHDC3L, ZG16, THY1, GDF3, GATA6, CALB2, TERT, SLAMF6, DAZL, CD34, HMGA1, FGF2, DDX24, IGF2, DPPA5, SMUG1, CHGA, CD9, FOXA2, DDX4, NAP1L5, EEF1A1,
TEAD4, CYS1, DDIT4L, PRDM14, DNMT3B, NR6A1, POFUT2, FN1, NCAM1, NKX2-1, NOG, AVP, LGI1, ELOA3P, LONP1, GRN, CDK2AP2, HAUS3, CDH2, GPER1, NFATC2IP, ALPK3, FBXO15, WDR20, BMP2,
ZNF215, CDH1, CD99, SNRPN, TFCP2L1, RASGRF1, ATOH7, HOXB5, TSPY1, SHH, SAGE1, CETN3, INS, PELO, MAD2L1P1, CCND2, AURKB, GDNF, CD44, INHBE, AMPH, PHF19, ZNF296, CNMD, BUB1,
MUC2, TSPY10, TSPY3, KLF2, SCGB3A1, NME6, CGRRF1, MAD2L1, H2AC20, H2AC19, H2AC18, PSG9, ESRRB, NOTCH1, SERPINB6, DLK1, HORMAD1, SLC43A1, ERAS, SOHLH2, EMX2, RASGEF1A, CCT6A, MUC6, TBX6,
PLCZ1, C8G, TBX3, HRAS, FGF8, PAX6, DPPA2, FGF1, MLANA, PRMT5, MCAM, WASF2, ELOA, GLYR1, RAG2, GFRA1, ATF7IP, MYF5, NME7, MRGPRD, EOMES, KPNA2, PROM1, PIK3IP1, STK26,
HMGA2, INHBC, SRY, ACHE, HLA-DPB2, PES1, CGGBP1, SKP1, KMT5C, MESD, CD68, KRT5, PPY, DSP, DEFB105B, ARID3A, PTF1A, PCDH7, WNT3A, WNT2B, MESP1, PIWIL4, HERC5, PODXL, MUC5B,
TH, TGFB1, RNF7, KMT5B, MYOG, TBX18, P4HA2, NEK2, GPC4, SST, ERCC3, KRAS, KRT14, LGALS7, RPE65, PAGE5, SMARCC2, ZFP42, FGFR1, SUPT20H, PTPN13, NUMBL, CSH1, ACVR2A, PTCH1,
MYOD1, NR5A2, PRSS21, ZBTB16, SMAD2, SRA1, GJA1, DDX3Y, MESP2, IRX1, HELT, GRIN3B, FOXD3, CSH2, NGFR, CRX, ELP1, CDKN2D, DNMT1, NKX2-2, TCL1A, EN1, INHBB, ESRP1, EIF2B1,
ALB, UTY, PTPRS, ACVR1, GRIN3A, HAND1, FOXN3, GATA2, DES, PCNA, CDH11, NOBOX, SOX9, HDAC1, KRT19, CUL1, HBA2, GABRB3, STK24, HOXB6, SALL2, LEFTY1, MDM2, DNER, STEAP3,
PAX4, KRT18, GCM1, FUT1, NRAS, IRX3, ESR1, INPP4B, PIDD1, PURA, LGALS1, DLX6, PPP2R2A, ATP2B3, CT45A1, NME1, EGFR, B3GAT1, CCND1, NRL, NEUROG3, CDKN2C, ELSPBP1, SMARCA4, HBA1,
FES, USP4, PTGES, CAPRIN2, CETN2, ECEL1, BIRC5, PIAS2, RHO, ACP3, GPX7, TNNT2, MYL12B, NODAL, TERF1, PTEN, SHOX2, CALCA, PTPRB, HSD17B1, PYY, SYCP3, PAX2, FTH1, FTL,
ZMIZ1, CALM1, CTNNB1, PRIMA1, NECTIN2, POMC, NID1, HIF1A, CD226, FZD8, FICD, CDKN2A, LRP6, KLF11, HCN1, SEBOX, RCVRN, OTX1, SIN3A, CLDN6, CDH16, WIPF2, RET, TSHR, LGALS3,
FANCD2, CD276, SLC26A4, NAPSA, PTPN22, GAST, UBIAD1, PRL, POLK, CLEC3B, OR10A4, KLK7, CALD1, ENPP2, LALBA, CLEC2A, PITX2, AVPR2, LIPE, PTHLH, LARS1, RNH1, TWIST2, BANK1, GSTM2,
IL6R, HIVEP3, TMEM51, PARVA, SNAI2, ELOVL6, YARS1, IMMT, MLC1, CCL15, SEM1, MEIS1, S100P, PITX1, CXCL14, NR5A1, IFNA21, IFNA17, CXCL11, S100A6, GRIN2A, PADI4, CHEK2, GCH1, MIR146A,
FGFR2, AMACR, INA, PTPRC, SMO, LYZ, SGCA, EPCAM, ABCB1

Set: teratoma
A germ cell and embryonal cancer that is an encapsulated tumor with tissue or organ components resembling normal derivatives of all three germ layers. (Human Disease Ontology, DOID_3307)
